# Rho-dependent protein serine/threonine kinase activity

Organism: Sus scrofa
Source: Gene Ontology annotations
Aspect: molecular function
Evidence codes: IBA biological aspect of ancestor

Rho GTPase-dependent catalysis of the reaction: ATP + a protein = ADP + a phosphoprotein.

Genes annotated directly (1):
- ROCK1 (Rho associated coiled-coil containing protein kinase 1): enables, IBA

Identifier: GO:0072518
Synonyms: Rho-associated protein kinase activity; ROCK kinase activity
Parent terms: is a protein serine/threonine kinase activity
